10-formyltetrahydrofolate biosynthetic process
Schizosaccharomyces pombe, Gene Ontology annotations

The chemical reactions and pathways resulting in the formation of 10-formyltetrahydrofolate, the formylated derivative of tetrahydrofolate.

Identifier: GO:0009257
Synonyms: 10-formyl-THF biosynthesis; 10-formyl-THF biosynthetic process; 10-formyltetrahydrofolate anabolism; 10-formyltetrahydrofolate biosynthesis; 10-formyltetrahydrofolate formation; 10-formyltetrahydrofolate synthesis
Parent terms: is a 10-formyltetrahydrofolate metabolic process; is a dicarboxylic acid biosynthetic process; is a tetrahydrofolate biosynthetic process
Aspect: biological process
Evidence codes: IDA direct assay; ISS sequence or structural similarity

Genes annotated directly (2):
- ade9 (trifunctional formate-tetrahydrofolate ligase/methenyltetrahydrofolate cyclohydrolase/methylenetetrahydrofolate dehydrogenase): involved in, ISS
- thf1 (C1-5,6,7,8-tetrahydrofolate (THF) synthase, trifunctional enzyme Thf1): involved in, IDA PMID:8226914
